short-rib thoracic dysplasia 11 with or without polydactyly
Xenopus tropicalis, Alliance of Genome Resources disease annotations

An asphyxiating thoracic dystrophy that has material basis in homozygous or compound heterozygous mutation in the WDR34 gene on chromosome 9q34.

Identifier: DOID:0110095
Synonyms: SRTD11
Parent terms: is a asphyxiating thoracic dystrophy; is a autosomal recessive disease
Evidence codes: IEA electronic annotation

Associated genes (1):
- dync2i2 (dynein 2 intermediate chain 2): implicated via orthology, IEA based on DYNC2I2 (Hsa)
